Organism: Homo sapiens
Source: DisGeNET, all sources
Class: Neoplastic Process

Score below 0.1, mostly text-mined (9):
ERBB2, BCL2, CDH17, CDX2, MTHFR, UCP3, CD274, KRT20, LIAT1

Disease: Gastrointestinal adenocarcinoma
UMLS: C4552318
